# familial cold autoinflammatory syndrome 3

Organism: Caenorhabditis elegans
Source: Alliance of Genome Resources disease annotations
Evidence codes: IEA electronic annotation

A familial cold autoinflammatory syndrome characterized by autosomal dominant inheritance of development of cutaneous urticaria, erythema and pruritus in response to cold exposure with. FCAS3 has material basis in heterozygous deletion within the PLCG2 gene on chromosome 16q.

Associated genes (1):
- plc-3 (1-phosphatidylinositol 4,5-bisphosphate phosphodiesterase gamma plc-3): implicated via orthology, IEA based on PLCG2 (Hsa)

Identifier: DOID:0090064
Synonyms: FACU; familial atypical cold urticaria; FCAS3; phospholipase C gamma 2-associated antibody deficiency and immune dysregulation; PLAID; PLCG2-associated antibody deficiency and immune dysregulation
Parent terms: is a autosomal dominant disease; is a familial cold autoinflammatory syndrome; is a urticaria
